# gaze palsy, familial horizontal, with progressive scoliosis 1

Organism: Homo sapiens
Source: GenCC gene-disease validity submissions

Genes (1):
- ROBO3 (roundabout guidance receptor 3): definitive (autosomal recessive, ClinGen) PMID:15084255 PMID:15105459; strong (autosomal recessive, Genomics England PanelApp); strong (autosomal recessive, Labcorp Genetics (formerly Invitae)) PMID:15105459 PMID:16525029; strong (autosomal recessive, PanelApp Australia) PMID:15105459 PMID:32373565; 1 more

Identifier: MONDO:0020790
